response to reactive oxygen species (GO:0000302)
Drosophila melanogaster, FlyEnrichr library GO Biological Process 2018

Set type: genes annotated to a Gene Ontology biological process

Genes (22):
Gyc89Da, p38b, Rpi, GLaz, CanA1, fh, CG7970, ND-SGDH, ND-20, bsk, UQCR-14L, p38a, NLaz, Gyc89Db, Sirup, rl, Gyc88E, CatB, Cat, mth, CG31659, Karl
